nuclear cyclin-dependent protein kinase holoenzyme complex (GO:0019908)
Mus musculus, miEAA, GO Annotations indirect mature

microRNAs (26):
mmu-miR-124-3p, mmu-miR-129-5p, mmu-miR-149-5p, mmu-miR-26a-5p, mmu-miR-30a-5p, mmu-miR-30b-5p, mmu-miR-30c-5p, mmu-miR-30d-5p, mmu-miR-30e-5p, mmu-miR-329-3p, mmu-miR-362-3p, mmu-miR-384-5p, mmu-miR-448-3p, mmu-miR-466d-5p, mmu-miR-466i-3p, mmu-miR-466i-5p, mmu-miR-466k, mmu-miR-466l-5p, mmu-miR-466n-5p, mmu-miR-592-5p, mmu-miR-669h-3p, mmu-miR-669i, mmu-miR-669j, mmu-miR-669k-3p, mmu-miR-669n,
mmu-miR-9-5p
